# STX17

Organism: Homo sapiens
Source: miEAA, miRTarBase mature

microRNAs (23):
hsa-miR-6801-3p, hsa-miR-4313, hsa-miR-6811-5p, hsa-miR-4731-5p, hsa-miR-1913, hsa-miR-15b-5p, hsa-miR-6506-5p, hsa-miR-5089-5p, hsa-miR-210-5p, hsa-miR-6511b-5p, hsa-miR-6752-3p, hsa-miR-6769a-3p, hsa-miR-5589-5p, hsa-miR-1233-3p, hsa-miR-16-5p, hsa-miR-15a-5p, hsa-miR-30b-5p, hsa-miR-6810-3p, hsa-miR-1225-3p, hsa-miR-324-3p, hsa-miR-619-5p, hsa-miR-195-5p, hsa-miR-512-3p
